Organism: Gallus gallus
Source: Gene Ontology annotations
Aspect: molecular function
Evidence codes: IBA biological aspect of ancestor; IEA electronic annotation; ISS sequence or structural similarity

Genes annotated directly (4):
- FUT10 (fucosyltransferase 10): enables, IEA; ISS
- FUT11 (fucosyltransferase 11): enables, IEA; ISS
- POFUT1 (protein O-fucosyltransferase 1): enables, IEA
- POFUT2 (protein O-fucosyltransferase 2): enables, IEA; IBA

GO term: peptide-O-fucosyltransferase activity
Catalysis of the transfer of an alpha-L-fucosyl residue from GDP-beta-L-fucose to the serine hydroxy group of a protein acceptor.
Identifier: GO:0046922
Parent terms: is a fucosyltransferase activity; is a catalytic activity, acting on a protein
